Organism: Rattus norvegicus
Source: miEAA, GO Annotations indirect mature

microRNAs (2):
- rno-miR-132-3p
- rno-miR-212-3p

microRNA set: positive regulation of hydrogen peroxide-mediated programmed cell death (GO:1901300)
